# Human enterovirus C104 2C

Organism: Homo sapiens
Source: Enrichr library Virus-Host PPI P-HIPSTer 2020
Set type: human proteins that interact, or are predicted to interact, with a virus or viral protein
Resource: http://phipster.org/

Genes (19):
SFN, TAP2, PSMC1, TK1, YWHAG, YWHAQ, ATM, STAT3, BRCA1, YWHAH, SRC, TERF1, YWHAZ, YWHAE, VCP, STAT1, GRB2, YWHAB, TERF2
